Disease: cataract 33
Species: Homo sapiens
Database: Alliance of Genome Resources disease annotations
Description: A cataract that has material basis in homozygous mutation in the beaded filament structural protein-1 gene (BFSP1) on chromosome 20p12.
Identifier: DOID:0110264
Synonyms: BFSP1-RELATED CONDITION; CATARACT 33, MULTIPLE TYPES; cortical cataract 33; CTRCT33
Parent terms: is a autosomal dominant disease; is a autosomal recessive disease; is a cataract
Evidence codes: IAGP association of genotype and phenotype

Associated genes (1):
- BFSP1 (beaded filament structural protein 1): implicated, IAGP
